GO term: serine C-palmitoyltransferase activity
Species: Dictyostelium discoideum
Database: Gene Ontology annotations
Description: Catalysis of the reaction: L-serine + H+ + palmitoyl-CoA = 3-dehydrosphinganine + CO2 + CoA.
Identifier: GO:0004758
Parent terms: is a C-palmitoyltransferase activity
Aspect: molecular function
Evidence codes: IBA biological aspect of ancestor; IEA electronic annotation; ISS sequence or structural similarity

Genes annotated directly (2):
- sptA (serine C-palmitoyltransferase subunit): enables, IEA; ISS; IBA
- sptB (serine C-palmitoyltransferase subunit): enables, IEA; ISS; IBA
